GO term: U6 2'-O-snRNA methylation
Species: Homo sapiens
Database: Gene Ontology annotations
Description: The posttranscriptional addition a methyl group to the 2'-oxygen atom of a nucleotide residue in an U6 snRNA molecule.
Identifier: GO:1990438
Parent terms: is a snRNA 2'-O-methylation
Aspect: biological process
Evidence codes: IEA electronic annotation; IMP mutant phenotype

Genes annotated directly (1):
- LARP7 (La ribonucleoprotein 7, transcriptional regulator): involved in, IMP PMID:32017898; IEA
